Pathway: nabumetone pharmacodynamics pathway
Species: Homo sapiens
Database: Rat Genome Database Pathway Ontology annotations
Description: The pathway of nabumetone-target interaction and of the biochemical or physiological responses to drug. Nabumetone is an inhibitor of COX-2 enzyme used in the treatment of pain and inflammation. Genetic variations can cause differences in the response of the organism to the drug.
Identifier: PW:0001924
Parent terms: is a nabumetone drug pathway
Evidence codes: EXP inferred from experiment

Genes annotated directly: EXP from SMPDB (29):
AKR1C3 PTGS1 CYP4F2 PLA2G4B PTGDS LTC4S ALOX12B CYP2U1 PTGES GGT1 CYP2J2 ALOX15 PTGIS CYP4F3 CYP2E1 CYP4A11 CBR1 CYP2B6 ALOX15B EPHX2 ALOX5 GPX1 CYP2C8 CYP4F8 PTGS2
LTA4H TBXAS1 ALOX12 PRXL2B
